Cell type: Gastric stem cell, Gastric gland
Species: Homo sapiens
Database: CellMarker 2.0
Cell Ontology: CL:0000034
Papers: Lgr5 expression as stem cell marker in human gastric gland and its relatedness with other putative cancer stem cell markers. Gene 2013 (PMID 23664892)
Tissue: Gastric gland
Condition: normal

Marker genes (1):
- LGR5 (leucine rich repeat containing G protein-coupled receptor 5): experiment (PMID 23664892)
